Gene set: RAD21 MCF-7 hg19
Species: Homo sapiens
Database: Enrichr library ENCODE TF ChIP-seq 2015
Set type: target genes near binding peaks of a transcription factor in ChIP experiments
Resource: http://genome.ucsc.edu/ENCODE/downloads.html

Genes (2507):
A2ML1, AAA1, AADAT, ABCA1, ABCA10, ABCA15P, ABCA17P, ABCA3, ABCB8, ABCC5, ABHD8, ABLIM3, ABR, ABT1, ABTB2, ACAD10, ACAD11, ACBD4, ACE, ACHE, ACKR3, ACSL3, ACSM1, ACSS2, ACTL10,
ACTR1A, ACTR1B, ADAM12, ADAM32, ADAMTS16, ADAMTS17, ADAMTS19, ADAMTS6, ADAMTSL2, ADAP1, ADCK5, ADCY4, ADGRG6, ADIRF, ADISSP, ADNP, ADORA2B, ADPGK, ADRA1B, ADRA1D, ADRA2A, ADRM1, ADSL, AFTPH, AGAP2-AS1,
AGFG1, AGO2, AGT, AHCY, AHCYL1, AHNAK2, AIPL1, AJAP1, AJUBA, AKAP8L, AKR1B15, AKR1C2, ALAD, ALCAM, ALDH1A2, ALDH3B1, ALDH7A1, ALDOA, ALG10, ALG10B, ALG1L1P, ALG3, ALK, ALKBH1, ALKBH2,
ALKBH8, AMIGO2, AMPH, AMZ1, ANAPC2, ANGEL1, ANKLE1, ANKRD10, ANKRD13B, ANKRD17, ANKRD18A, ANKRD2, ANKRD20A5P, ANKRD31, ANKRD36, ANKRD36B, ANKRD39, ANKRD50, ANKRD53, ANKRD6, ANTXR1, ANXA2P2, ANXA2R, AOC2, AP3M2,
AP4B1, AP4E1, AP5B1, AP5S1, APBA1, APBB2, APLN, APMAP, APOA5, APOB, APOBEC1, APOE, APOO, APP, AQP6, AQP7, ARAF, ARAP1, ARF5, ARF6, ARFGAP2, ARFRP1, ARG2, ARHGAP22, ARHGAP27,
ARHGAP29, ARHGAP30, ARHGEF12, ARHGEF16, ARHGEF17, ARHGEF40, ARID5B, ARK2N, ARL15, ARL2, ARL2-SNX15, ARL4A, ARL6IP1, ARMC12, ARMCX6, ARPC3, ARRB2, ARRDC3, ART4, ARTN, ARV1, ASAP2, ASB12, ASB6, ASB9P1,
ASCL2, ASF1B, ASGR1, ASIC1, ASNSD1, ASTL, ATAD2B, ATF1, ATF7IP, ATG13, ATG16L1, ATL1, ATL3, ATM, ATMIN, ATN1, ATOSB, ATP1B3, ATP2B4, ATP5F1D, ATP5MC2, ATP6V0CP3, ATP6V0D1, ATP6V1A, ATP6V1G2,
ATP7A, ATP8B3, ATXN1, ATXN7L3B, AVIL, AVPR1A, AXIN1, AZIN1, B3GAT2, B3GNT2, B4GALNT1, B4GALT4, B4GALT7, BACE1, BAIAP2L1, BAMBI, BARX2, BASP1, BASP1-AS1, BATF, BATF2, BAZ2A, BBS10, BCAM, BCAP29,
BCAR3, BCAS4, BCL11B, BCL2L1, BCL6B, BCR, BDH2, BECN1, BEND6, BEX5, BHLHE23, BHLHE40, BICD2, BICDL3P, BIRC7, BLTP2, BLTP3A, BLVRB, BMP1, BNIP1, BNIP2, BOD1, BPI, BRAP, BRD8,
BRF2, BRPF3, BRS3, BRWD1, BRWD1-AS1, BTBD17, BTBD18, BTG1, BTG2, BZW1, C11orf86, C12orf42, C12orf57, C15orf40, C16orf86, C19orf12, C1GALT1, C1orf220, C1orf52, C1orf56, C1QBP, C1QC, C1QL3, C1QL4, C1QTNF8,
C1R, C1RL, C1RL-AS1, C1S, C20orf203, C3orf18, C3orf36, C3orf49, C4orf36, C5AR1, C6orf89, C9orf163, CA1, CA11, CA14, CA2, CABLES2, CACNA1S, CACNA2D1, CACYBP, CADM1, CADPS, CALB2, CALCB, CALHM5,
CALM2, CAMK2D, CAPN1, CAPN13, CARMIL1, CARMIL2, CASK, CASKIN1, CASKIN2, CASP10, CASP7, CASP8, CASTOR1, CATIP, CATSPERG, CATSPERZ, CAV1, CBL, CBLL1, CBLN2, CBX4, CBX6, CCDC124, CCDC142, CCDC144CP,
CCDC148, CCDC149, CCDC150, CCDC171, CCDC175, CCDC42, CCDC6, CCDC71L, CCDC73, CCDC80, CCDC83, CCDC85A, CCDC85C, CCDC88C, CCDC97, CCL1, CCN1, CCN3, CCND1, CCNF, CCPG1, CCR1, CCR5, CCSER1, CD14,
CD160, CD164, CD1B, CD209, CD22, CD274, CD300LB, CD300LG, CD55, CD6, CD80, CD8A, CDAN1, CDC20, CDC20B, CDC26, CDC37, CDC40, CDC42EP2, CDC42SE1, CDC73, CDH1, CDH22, CDH24, CDK14,
CDK17, CDK2AP1, CDK3, CDK5RAP1, CDK5RAP3, CDK9, CDKL4, CDON, CDS2, CDYL2, CEACAM1, CEACAM5, CEACAM8, CEBPB, CEBPD, CEBPE, CEMIP, CEMIP2, CENPB, CENPL, CENPO, CENPS, CENPS-CORT, CEP104, CEP120,
CEP135, CEP70, CEP85, CERK, CERS1, CFAP157, CFAP206, CFAP210, CFAP251, CFAP276, CFAP410, CFAP52, CFAP68, CFAP77, CFLAR-AS1, CFP, CFTR, CGNL1, CHD1L, CHD9, CHPF, CHRNE, CHST13, CHST15, CIAO1,
CIART, CIB1, CIB2, CIB3, CILK1, CIMIP5, CIRBP, CITED2, CITED4, CLASP2, CLDN1, CLDN2, CLDN4, CLIP1, CLSTN2, CLTB, CLU, CLUL1, CMPK2, CNEP1R1, CNNM2, CNOT11, CNTFR, CNTNAP4, CNTNAP5,
COA1, COG1, COIL, COL12A1, COL13A1, COL14A1, COL1A1, COL1A2, COL22A1, COL23A1, COL26A1, COL27A1, COL8A2, COLCA1, COMTD1, COPS5, COPZ1, CORIN, COX7A2L, COXFA4L2, COXFA4L3, CPEB3, CPED1, CPNE4, CPNE8,
CPS1-IT1, CPSF1, CPZ, CRABP2, CRB2, CREB5, CRELD1, CREM, CRH, CRKL, CRY1, CS, CSF3, CSHL1, CSMD3, CSNK1A1, CSNK1G1, CSPP1, CST9, CSTL1, CT62, CTHRC1, CTNNA3, CTSL, CTSO,
CTTNBP2NL, CUX1, CXCL12, CXorf58, CYB561, CYB5D1, CYB5R1, CYC1, CYP1B1, CYP46A1, CYREN, DAAM1, DACT3, DAGLA, DAPK2, DAPK3, DARS2, DAZAP1, DCAF15, DCAF5, DCLRE1B, DCTN6, DCTPP1, DDAH2, DDIT4,
DDX18, DDX20, DDX23, DDX47, DDX55, DDX6, DECR1, DEF6, DEK, DENND2C, DENR, DEPTOR, DFFB, DGAT1, DGAT2, DGKA, DHRS1, DHRS3, DHRS4, DHRS4-AS1, DHRS4L1, DHRS7, DHX8, DIAPH1, DIP2B,
DIPK1A, DIPK2A, DIRAS2, DIRC3, DKK1, DLEC1, DLGAP1-AS1, DLK2, DLL3, DLX2, DLX3, DMTN, DNAAF2, DNAH7, DNAJB2, DNAJC5B, DNASE1, DNER, DNM2, DNMT3A, DOCK3, DOCK8, DOCK8-AS1, DOK2, DOP1A,
DPAGT1, DPH1, DPP3, DPY19L1, DPYSL5, DRC12, DRD1, DSEL, DTL, DTWD1, DTWD2, DTX4, DUSP1, DUSP10, DUSP11, DUSP16, DUSP23, DUSP5, DYNLL2, DYRK3, E4F1, ECE2, ECHDC2, ECI1, EDAR,
EDEM2, EDN1, EDN2, EEF2, EEF2K, EEIG2, EFEMP1, EFHD1, EFNA4, EFNB1, EFNB2, EGFEM1P, EGR1, EGR2, EHD2, EHD3, EID2, EID2B, EIF2S3, EIF3F, ELAPOR1, ELAPOR2, ELAVL3, ELF3, ELF5,
ELFN1, ELFN2, ELK4, ELL, ELL3, ELMO3, ELN, ELOF1, ELOVL4, EML2, EML5, EMP2, ENC1, ENDOV, ENKD1, ENOX1, ENTREP2, EP400, EPB41L4A, EPB41L4A-DT, EPB41L4B, EPB41L5, EPC1, EPHA1, EPHA10,
EPHA4, EPHA6, EPHB1, EPHB3, EPHB4, EPHB6, EPO, EPOR, EPPIN, EPPIN-WFDC6, ERBB3, ERCC4, ERLIN2, ERMN, ERMP1, ERP27, ESAM, ESPL1, ESPN, ESR1, ESRP1, ESRRA, ESS2, ESYT1, ETS2,
EVI5L, EXD3, EXOG, EYA3, F13B, F5, FAM110C, FAM151B, FAM174B, FAM177B, FAM184A, FAM194C, FAM201A, FAM216A, FAM217B, FAM220A, FAM225A, FAM225B, FAM227B, FAM3C, FAM47E-STBD1, FAM50B, FAM53B, FAM89B, FAN1,
FANCI, FATE1, FBXL19-AS1, FBXO16, FBXO28, FBXO31, FBXO34, FBXO43, FBXO7, FCHO2, FCHSD2, FDXACB1, FEM1A, FERMT2, FERMT3, FES, FFAR1, FGD6, FGF1, FGF18, FGF7, FGF8, FGFBP2, FGFBP3, FGFR2,
FHOD3, FIGLA, FIMP1, FIS1, FITM2, FJX1, FKBP10, FKBP11, FKBP7, FKBP8, FLJ33534, FLJ35946, FLJ40852, FLJ45983, FLNB, FLRT2, FLRT3, FLT3LG, FLVCR2, FMNL3, FMO4, FNDC5, FNDC8, FNTB, FOXA1,
FOXA2, FOXD2, FOXD2-AS1, FOXO1, FOXS1, FRA10AC1, FRAT2, FREM2, FRMD3, FRMD6-AS1, FRS2, FRS3, FSCB, FSIP2, FST, FSTL4, FTCD, FTSJ1, FUCA1, FUT8, FXN, FXYD3, FXYD7, FYB2, GAB2,
GABRA5, GABRB1, GABRQ, GAD1, GADD45B, GADD45G, GALK1, GALNS, GALNT13, GAREM1, GAS1, GAS2L1, GASK1B, GATA3, GATA6, GATAD1, GBA1LP, GBX2, GCG, GDF1, GDF5, GDF9, GDPD1, GDPD2, GDPGP1,
GEM, GFI1B, GGT7, GGTA1P, GH1, GHR, GHRLOS, GIMAP5, GIMAP8, GINM1, GINS4, GJC3, GJD3, GLCE, GLI1, GLIPR1L1, GLIPR1L2, GLIS2, GLOD5, GLRA1, GLRA2, GLTP, GLTPD2, GLUD2, GMIP,
GMPR, GMPS, GNA14, GNAI3, GNAS, GNAT1, GNPTAB, GOLM1, GOLT1A, GON7, GPER1, GPN3, GPR108, GPR142, GPR156, GPR160, GPR37, GPR37L1, GPR68, GPRC5A, GPRC5B, GPX8, GRAMD1C, GRAMD2A, GRB2,
GREB1, GRHL2, GRIN2A, GRIN3B, GRK2, GRM8, GRN, GRPR, GRWD1, GSE1, GSS, GSTA4, GTF2I, GUCY1A2, GUCY2EP, GULP1, GUSBP5, H19, H2AC20, H2AC21, H2AC25, H2AX, H2AZ1, H2AZ2, H2BC17,
H3-3B, H4C2, HAO2, HAPLN1, HARBI1, HAS2, HAS3, HAUS7, HAX1, HBQ1, HCG25, HCN1, HDAC10, HDAC7, HDDC3, HEBP2, HECW2, HEPACAM2, HERC5, HES1, HES3, HEXIM1, HGFAC, HIC1, HIF1A,
HIGD1C, HINT3, HIPK2, HMCN1, HMGB3P1, HMGCLL1, HNF1A-AS1, HNRNPLL, HNRNPUL1, HOOK2, HOXA5, HOXB5, HOXC10, HPD, HPGD, HPX, HRK, HS3ST1, HS3ST3B1, HSD17B10, HSD17B14, HSD17B6, HSD3B7, HSPA2, HTR1A,
HTR1E, HYAL2, HYCC2, HYOU1, IAH1, ICA1L, ICAM1, IDE, IDH1, IDUA, IER2, IER5, IFI35, IFNG, IFNW1, IFT22, IFT38, IFT46, IGF2, IGFBP3, IGFBP5, IGFBP6, IGSF11, IGSF9, IKZF2,
IL1RAPL2, IL20, IL27RA, IL6, IL6R, IMP3, INKA1, INKA2, INPP1, INPP4B, INPP5K, INSL6, INSR, INSRR, INSYN2B, INTS7, IPO13, IQGAP2, IRF2BP2, IRF2BPL, IRF8, IRF9, IRGM, IRGQ, IRS1,
ISCU, ISG20, ISG20L2, ISLR2, ISOC1, ISY1, ISY1-RAB43, ITFG2, ITGA1, ITGA10, ITGA2, ITGA9, ITGB2, JADE1, JADE3, JAG1, JRK, JUN, JUND, JUP, KAT2B, KAT5, KATNBL1, KAZALD1, KCNA2,
KCNA7, KCNB1, KCND2, KCND3, KCNE1, KCNE2, KCNF1, KCNG3, KCNH1, KCNJ3, KCNJ6, KCNK12, KCNK13, KCNK15, KCNK5, KCNQ3, KCNS3, KCNT1, KCTD15, KCTD6, KDM7A, KEL, KHK, KHNYN, KIAA1549L,
KIAA1671, KIF14, KIF20A, KIF26A, KIF26B, KIFC2, KIRREL1, KISS1R, KITLG, KL, KLC2, KLC3, KLF5, KLF6, KLHDC10, KLHDC8B, KLHDC9, KLHL12, KLHL22, KLHL27, KLHL3, KLK10, KLRC4, KLRC4-KLRK1, KMO,
KPNA3, KPTN, KRT8, KRT8P41, KRTAP5-10, KRTAP5-5, KYNU, LACTB2, LAMC1, LAMC2, LCAT, LCOR, LDAF1, LDHC, LEMD1, LETM2, LETMD1, LGI4, LGR6, LHFPL7, LIAT1, LIMD1, LIMD2, LIMK2, LIN7A,
LINC00111, LINC00160, LINC00229, LINC00324, LINC00466, LINC00475, LINC00482, LINC00518, LINC00574, LINC00612, LINC01465, LINC01550, LINC01600, LINC01621, LINC02210, LINC02716, LINC02870, LINC02913, LINC03103, LINGO1, LIX1, LKAAEAR1, LLGL2, LMO1, LMOD3,
LMTK2, LNX1, LOC100009676, LOC100128076, LOC100128098, LOC100128164, LOC100128191, LOC100128531, LOC100129196, LOC100129662, LOC100130264, LOC100130855, LOC100130987, LOC100131060, LOC100131096, LOC100131138, LOC100132111, LOC100132707, LOC100132724, LOC100133445, LOC100134229, LOC100287042, LOC100287177, LOC100287216, LOC100287559,
LOC100289019, LOC100294362, LOC100306951, LOC100499227, LOC100505478, LOC100505549, LOC100505622, LOC100505658, LOC100505666, LOC100505676, LOC100505681, LOC100505702, LOC100505806, LOC100505978, LOC100506068, LOC100506190, LOC100506385, LOC100506421, LOC100506474, LOC100506668, LOC100506810, LOC100506939, LOC100507140, LOC100507194, LOC100507246,
LOC100507373, LOC100507489, LOC100507501, LOC100507577, LOC100507632, LOC100652739, LOC100652770, LOC113230, LOC143188, LOC144481, LOC144571, LOC150776, LOC150935, LOC152217, LOC153684, LOC154449, LOC158376, LOC254100, LOC256880, LOC283050, LOC283194, LOC283335, LOC283731, LOC284009, LOC284294,
LOC284632, LOC284751, LOC284837, LOC284950, LOC285375, LOC285548, LOC285847, LOC285954, LOC285965, LOC286002, LOC286186, LOC286467, LOC338588, LOC338651, LOC339505, LOC339593, LOC339666, LOC340544, LOC344967, LOC375295, LOC387723, LOC388630, LOC391322, LOC400027, LOC400236,
LOC400752, LOC401463, LOC440117, LOC440131, LOC440461, LOC440900, LOC63930, LOC641364, LOC643542, LOC644838, LOC645431, LOC646938, LOC647323, LOC653486, LOC728084, LOC729020, LOC729609, LOC730101, LOC730227, LOC730668, LOC731223, LOX, LOXHD1, LPA, LPCAT3,
LPCAT4, LPGAT1, LPIN3, LRATD1, LRATD2, LRCH1, LRFN2, LRIG2, LRP10, LRP11, LRP4, LRP5L, LRRC1, LRRC10B, LRRC3, LRRC45, LRRC49, LRRC4C, LRRC66, LRRC71, LRRK1, LRRN3, LRRTM3, LRRTM4, LSG1,
LSM11, LSM4, LSMEM1, LSR, LTBP1, LURAP1L, LXN, LYL1, LYN, LYPD6, LYPD6B, LYSMD3, LYST, LZIC, MACC1, MACF1, MAF, MAFA, MAFB, MAGEH1, MALAT1, MAML2, MAMLD1, MAN1A1, MAN2A1,
MAN2C1, MANEAL, MAP1LC3B, MAP1LC3C, MAP2, MAP3K1, MAP3K4, MAP3K5, MAP4K5, MAP6D1, MAP7, MAPK14, MAPK1IP1L, MAPK3, MAPK9, MAPKBP1, MARCHF5, MARCHF7, MARCKS, MARK2, MARVELD2, MAT2B, MATCAP1, MATN2, MB,
MB21D2, MBD2, MBTPS2, MC3R, MC5R, MCIDAS, MCM10, MDP1, MEAK7, MECOM, MED11, MED12L, MED13, MED13L, MED23, MEGF10, MEGF11, MEGF8, MEI1, MERTK, MESP1, MET, METAP1, METTL25B, METTL5,
MEX3B, MFF, MGAT5B, MGC12916, MGC14436, MGC16025, MGRN1, MIA2, MICAL2, MID1IP1, MIEN1, MIF4GD, MINDY1, MINPP1, MIR100HG, MIR101-1, MIR101-2, MIR1181, MIR1224, MIR1238, MIR124-3, MIR1243, MIR1245A, MIR1245B, MIR1252,
MIR1260B, MIR129-1, MIR1293, MIR130A, MIR1322, MIR1323, MIR138-1, MIR141, MIR145, MIR153-1, MIR1915, MIR1915HG, MIR193A, MIR200C, MIR22, MIR2277, MIR26A1, MIR2861, MIR29A, MIR29B1, MIR3131, MIR3158-1, MIR3158-2, MIR3167, MIR3185,
MIR339, MIR33B, MIR3613, MIR3654, MIR3663, MIR3678, MIR369, MIR3925, MIR3960, MIR409, MIR410, MIR412, MIR4253, MIR4268, MIR4291, MIR4323, MIR4429, MIR4443, MIR4472-2, MIR4488, MIR449A, MIR449B, MIR449C, MIR4500HG, MIR4505,
MIR4530, MIR4531, MIR4536-1, MIR4645, MIR4652, MIR4672, MIR4677, MIR4678, MIR4687, MIR4695, MIR4698, MIR4709, MIR4712, MIR4739, MIR4761, MIR4784, MIR4787, MIR4801, MIR541, MIR548W, MIR567, MIR589, MIR601, MIR614, MIR615,
MIR618, MIR630, MIR638, MIR646HG, MIR670, MIR708, MIR759, MIR770, MIR92B, MIRLET7I, MISO1, MITD1, MLF2, MLL4, MLLT10P1, MLLT11, MMP11, MMP16, MMP17, MNAT1, MND1, MOB3B, MORC2-AS1, MORC4, MORF4L2,
MORN3, MPV17, MPV17L2, MREG, MRGPRG, MRGPRG-AS1, MRGPRX4, MRM1, MROH5, MRPL17, MRPL30, MRPL34, MRPL38, MRPL39, MRPL4, MRPL58, MRPS12, MS4A15, MS4A8, MT1IP, MTERF1, MTF1, MTFP1, MTFR1, MTMR4,
MTX1, MUC1, MUCL1, MUCL3, MYC, MYCL, MYCN, MYCNOS, MYEOV, MYH16, MYH7B, MYL12A, MYLIP, MYO1B, MYO1D, MYO1H, MYO5A, MYO5B, MYO7A, MYOCD, MYOF, MYOM3, MZT2A, N4BP2, NAA20,
NAA38, NAA50, NABP2, NADSYN1, NAPA, NBN, NCAM2, NCBP2, NCCRP1, NCEH1, NCKIPSD, NCOA4, NCOR1, NCOR2, NDST3, NDUFAF4, NDUFAF6, NECAB2, NECTIN2, NEDD4L, NEK1, NEK5, NEK7, NEK8, NEMF,
NEO1, NES, NETO2, NEURL3, NFASC, NFATC4, NFE2L2, NFIB, NFKB2, NFKBIL1, NHEJ1, NHLRC1, NHS, NIPAL3, NKAIN2, NME1, NME1-NME2, NME2, NMNAT1, NOB1, NOG, NOL4L, NOL9, NOP10, NOP53,
NOP9, NOTUM, NOXA1, NPAT, NPBWR1, NPC1, NPDC1, NPFF, NPM3, NPPA-AS1, NPPC, NPR1, NPR2, NPR3, NPTX1, NPY1R, NR2F1, NR2F1-AS1, NR2F2, NR4A1, NR6A1, NRN1L, NRTN, NSG2, NT5C,
NTAQ1, NTMT1, NTNG1, NTRK2, NUDT15, NUDT17, NUDT19, NUDT3, NUDT8, NUGGC, NUP205, NWD2, NXN, NYAP1, OCIAD2, ODAD1, OLFM2, OLFML3, OMA1, OMP, OPN5, OPTN, OR2A14, OR4S1, ORAI1,
OTOP2, OTUD3, OVCA2, OXTR, P2RY13, P2RY2, P3H4, P4HA1, P4HTM, PABPC1L, PACS1, PADI6, PAFAH2, PAK6, PANK2, PARL, PARM1, PARP14, PARP3, PAX2, PAX5, PAX9, PCBD2, PCBP1, PCBP1-AS1,
PCBP3, PCDH1, PCDH12, PCDH15, PCDHA11, PCDHA13, PCDHA7, PCDHA8, PCDHAC1, PCDHB10, PCDHB11, PCDHB13, PCDHB14, PCDHB16, PCDHB17P, PCDHB2, PCDHB3, PCDHB4, PCDHB6, PCDHB7, PCDHB9, PCDHGA10, PCDHGA12, PCDHGB1, PCDHGB5,
PCDHGB7, PCGEM1, PCNA, PCNAP1, PCP4, PDE11A, PDE5A, PDGFRA, PDK2, PDRG1, PDS5A, PDS5B, PDSS2, PDZD9, PEDS1, PEDS1-UBE2V1, PEG10, PELO, PEX10, PEX26, PEX5, PFKFB4, PGCKA1, PGLYRP2, PGLYRP3,
PHACTR4, PHKG1, PHLDA1, PHLDA2, PHLDB1, PHLPP1, PHOSPHO2, PHOSPHO2-KLHL23, PHTF2, PIERCE2, PIEZO1, PIGC, PIGL, PIGO, PIGV, PIGZ, PIK3CA, PIM1, PIM2, PINK1, PINX1, PIP5K1A, PIP5K1C, PITPNC1, PITPNM1,
PIWIL1, PIWIL3, PKN1, PKN3, PKNOX2, PKP4, PLA2G4D, PLAC9, PLCB1, PLCD3, PLCL1, PLD2, PLEC, PLEKHA3, PLEKHA5, PLEKHA6, PLEKHF2, PLEKHG2, PLEKHJ1, PLK1, PLK2, PLK3, PLK4, PLOD2, PLPP3,
PLRG1, PLXDC1, PLXNA2, PLXNB3, PMEPA1, PMPCB, PNPLA4, PNPLA5, PODNL1, POLI, POLQ, POLR2D, POLR2J4, POLR3B, POLR3E, POM121L2, POMK, POP5, POP7, POU2AF3, POU2F2, POU2F3, PPARD, PPFIA1, PPFIBP2,
PPIB, PPIF, PPL, PPM1G, PPM1H, PPM1J, PPP1CB, PPP1R3B, PPP1R42, PPP2R5E, PPP3R1, PPP5C, PPP6R2, PPRC1, PPY, PRAC2, PRAG1, PRDM1, PRDM16, PRDM16-DT, PRDM8, PRDM9, PRDX5, PREX1, PRICKLE1,
PRICKLE2, PRICKLE4, PRIM2, PRIMA1, PRKAB2, PRKCH, PRLR, PRMT5, PRND, PROKR1, PROM2, PRPF18, PRPF38B, PRPF4, PRRC2C, PRSS23, PRSS35, PRSS48, PRSS56, PRUNE1, PSCA, PSMB4, PSMC3IP, PSMC4, PSMD3,
PSMD9, PSMG2, PSORS1C2, PSTPIP2, PTBP3, PTDSS2, PTGR1, PTH2R, PTHLH, PTK6, PTP4A2, PTPN6, PTPRE, PTPRF, PTPRK, PTPRN2, PTPRT, PTPRU, PTRHD1, PTTG1IP, PUM2, PXDN, PXDNL, PXN, PYGB,
QPCTL, QRFP, QRICH1, QTRT1, RAB13, RAB27A, RAB3A, RAB5IF, RAB8A, RABAC1, RAC3, RAD51D, RAD51L3-RFFL, RAD52, RADIL, RAI1, RALA, RALB, RALGDS, RALYL, RAMP1, RAN, RAP2C, RARS1, RASD1,
RASGEF1A, RASGRP1, RASIP1, RASSF5, RBBP5, RBBP8NL, RBIS, RBM17, RBM24, RBM46, RBM4B, RCCD1, RDH5, REEP5, REPS1, RERG, RET, REV1, RFESD, RFPL2, RFPL3, RGCC, RGL2, RGMA, RGMB,
RGS20, RGS3, RGS6, RGS7BP, RGS9, RHCG, RHOC, RHOD, RHOF, RHOQ, RHOV, RIGI, RILP, RIN1, RIPK4, RIPOR3, RNASE7, RND2, RND3, RNF126, RNF150, RNF152, RNF215, RNF216P1, RNF224,
RNF24, RNF43, RNF7, RNU4ATAC, ROBO2, RP9, RP9P, RPGR, RPL10, RPL10A, RPL18A, RPL27, RPL39L, RPP25L, RPRM, RPS26, RRAGB, RRBP1, RRM2, RRP9, RRS1, RSAD1, RSKR, RSPO2, RTCB,
RTL9, RTN4RL1, RUFY4, RUSC1-AS1, RUSC2, RWDD3, RXFP3, RYR3, S100A1, S100A9, SAA3P, SACK1D, SALL4, SARS2, SAT1, SAXO6, SCAF11, SCAI, SCAP, SCARNA2, SCARNA20, SCGB1C1, SCGB2A1, SCGB2A2, SCMH1,
SCN2A, SCN3A, SCN5A, SCNN1G, SCRN2, SCUBE2, SDC1, SDF2L1, SDK1, SEC14L1, SEC14L5, SEC31B, SEC62, SECISBP2L, SELENOM, SELL, SEMA3C, SEMA3F, SEMA5A, SEMA5B, SEMA6A, SENP3, SENP3-EIF4A1, SEPT5-GP1BB, SEPTIN4,
SEPTIN7, SERF2, SERPINA7, SERPINE2, SETBP1, SF3A2, SFR1, SFTPA1, SFTPA2, SGCE, SGMS1, SGPL1, SH2D3A, SH2D5, SH3GL1, SH3GL3, SH3GLB2, SH3KBP1, SH3RF3, SHROOM1, SIAH2, SIDT2, SIGLECL1, SIK2, SILC1,
SIPA1L3, SIX5, SLC10A3, SLC11A2, SLC12A5, SLC12A9, SLC14A1, SLC14A2, SLC16A11, SLC16A14, SLC16A6, SLC19A2, SLC20A2, SLC22A11, SLC24A3, SLC25A1, SLC25A10, SLC25A19, SLC25A24, SLC25A45, SLC25A48, SLC25A5, SLC25A5-AS1, SLC25A51, SLC26A10P,
SLC26A2, SLC26A4, SLC26A5, SLC27A2, SLC27A4, SLC27A5, SLC29A3, SLC2A13, SLC2A4, SLC2A8, SLC30A5, SLC33A2, SLC35B1, SLC35E4, SLC36A1, SLC37A4, SLC38A1, SLC38A10, SLC38A8, SLC39A14, SLC39A8, SLC43A2, SLC44A1, SLC4A8, SLC52A3,
SLC5A10, SLC5A5, SLC60A2, SLC61A1, SLC6A17, SLC6A4, SLC6A6, SLC9A1, SLC9A4, SLC9A7, SLC9C1, SLCO3A1, SLCO4C1, SLEAR, SLIRP, SLIT3, SLITRK2, SLITRK6, SMAGP, SMCO4, SMG7, SMG7-AS1, SMIM19, SMIM29, SMIM3,
SMIM5, SMNDC1, SMTN, SMYD5, SNAI1, SNAPC4, SNAPC5, SNCG, SNHG20, SNORA11B, SNORA14A, SNORA24, SNORA37, SNORA50C, SNORA70, SNORD124, SNORD126, SNORD139, SNORD1C, SNORD60, SNORD8, SNORD83A, SNRPD2, SNRPE, SNTA1,
SNTG1, SNX18, SNX22, SOAT1, SOCS1, SOCS2, SOCS3, SOD2, SOD3, SORCS2, SORL1, SORT1, SOS1, SOST, SOX11, SOX13, SP1, SPAG1, SPAG9, SPART-AS1, SPATA20, SPATA24, SPATA2L, SPATA41, SPDL1,
SPECC1, SPEF1, SPEG, SPG11, SPG7, SPHK1, SPICE1, SPINK7, SPOCD1, SPOCK1, SPOPL, SPP1, SPR, SPRR1B, SPRY4, SPTB, SPTSSB, SRD5A3, SRGAP1, SRRM4, SRSF1, SSBP1, SSBP2, SSH2, SSNA1,
SSTR5, ST13P4, ST6GALNAC2, ST8SIA1, ST8SIA2, STAG1, STAG2, STAM2, STARD10, STAT6, STIM1, STK10, STK17A, STK3, STK32B, STK38, STK38L, STPG1, STRA13, STUM, STX10, STX16, STX16-NPEPL1, STX3, STX8,
STYK1, SUDS3, SUFU, SULF2, SULT2B1, SUOX, SUPT4H1, SVIL, SYCP2, SYNJ2, SYNM, SYNPO2, SYS1, SYS1-DBNDD2, SYT12, SYT17, SYT8, SYTL2, TAB1, TACR1, TACSTD2, TAF1B, TAF1C, TAF6L, TAFA2,
TAFA3, TAS1R1, TAS2R38, TASOR2, TBC1D1, TBC1D10A, TBC1D14, TBC1D21, TBC1D4, TBC1D8, TBKBP1, TBL1X, TBPL2, TBX1, TBX10, TBX3, TBX6, TCAM1P, TCEA2, TCEAL1, TCF7L1, TCP11, TCTN3, TDRD7, TEDC1,
TEKT4, TELO2, TENT5A, TERC, TESC, TESMIN, TEX264, TEX55, TFAP2C, TFE3, TFEB, TGFA, TGFB1, TGFB3, TGM2, THADA, THAP10, THAP8, THBD, THBS1, THBS3, THRB, TIGD2, TIMCC, TIMM22,
TIMM44, TINF2, TIPARP, TIPARP-AS1, TIPE2, TLCD1, TLCD3B, TLE1, TLE3, TLN2, TLR10, TLR3, TLR6, TM4SF18, TM7SF2, TM7SF3, TMBIM6, TMC5, TMC7, TMCC2, TMEM102, TMEM106C, TMEM109, TMEM114, TMEM121,
TMEM127, TMEM134, TMEM141, TMEM158, TMEM161A, TMEM167B, TMEM170A, TMEM184A, TMEM185B, TMEM229B, TMEM266, TMEM267, TMEM272, TMEM31, TMEM41A, TMEM51, TMEM51-AS1, TMEM60, TMEM65, TMEM74B, TMEM82, TMEM92, TMEM95, TMPO, TMPRSS13,
TMPRSS9, TMSB15A, TMSB15B, TMT1B, TMTC2, TNFAIP3, TNFAIP8L2-SCNM1, TNFRSF14, TNFRSF21, TNFRSF25, TNNI2, TNNT3, TNS2, TOMM40L, TOMM6, TOPBP1, TOR2A, TP53, TP53BP1, TP53I3, TPBG, TPD52L1, TPD52L2, TPH2, TPM4,
TPTE2P1, TPTE2P6, TRABD2A, TRAF7, TRAM2, TRAPPC2L, TRAPPC3, TRAPPC5, TREX1, TRIB1, TRIB2, TRIL, TRIM13, TRIM14, TRIM45, TRIOBP, TRIP10, TRIQK, TRMO, TRMT112, TRPC4, TRPC7, TRPV2, TSC22D2, TSC22D3,
TSEN54, TSHR, TSLIG3C, TSPAN15, TSPAN16, TSPAN17, TSR2, TSSC4, TTC13, TTC19, TTC21B, TTC31, TTC33, TTLL1, TTLL4, TYRO3, TYSND1, UBE2G1, UBE2G2, UBE2H, UBE2K, UBE2L6, UBE2Q1, UBE2T, UBE2W,
UBE3D, UBE4B, UBR7, UBXN1, UCHL3, UGT1A5, ULBP3, ULK3, UMODL1-AS1, UNC45A, UNC5CL, UNKL, UPK2, UPK3B, UQCC2, UQCC4, UQCR11, UQCRC2, UQCRQ, USB1, USF2, USH1G, USP12, USP13, USP2,
USP42, USP43, USP48, UST, UTP3, VANGL1, VASP, VAT1, VAV2, VCAN, VDR, VEGFA, VESTAR, VEZT, VIP, VIT, VKORC1, VMO1, VNN1, VPS18, VPS36, VPS37D, VSTM2L, VSX1, VTA1,
VTRNA1-2, VWA2, VWC2L, WAPL, WARS1, WASF1, WDR18, WDR25, WDR38, WDR41, WDR62, WDR73, WDR87, WDR89, WFDC10A, WFDC2, WFDC9, WNK1, WNT10B, WNT11, WNT2B, WNT7B, WNT9A, WRAP53, WSCD1,
WWC1, WWP1, XDH, XKR9, XRCC5, XTBD1, XXYLT1, XYLB, YARS2, YBX2, YEATS4, YOD1, YPEL2, YTHDF1, YWHAG, YWHAH-AS1, ZAR1L, ZBBX, ZBED6, ZBP1, ZBTB11, ZBTB21, ZBTB39, ZBTB45, ZC3H10,
ZCCHC18, ZDHHC8BP, ZFAND6, ZFP14, ZFTA, ZFYVE9, ZGPAT, ZHX2, ZMYM2, ZMYND10, ZNF114, ZNF185, ZNF20, ZNF219, ZNF25, ZNF250, ZNF251, ZNF282, ZNF3, ZNF319, ZNF335, ZNF34, ZNF341, ZNF354A, ZNF385D,
ZNF449, ZNF462, ZNF491, ZNF503, ZNF503-AS2, ZNF576, ZNF616, ZNF639, ZNF687, ZNF700, ZNF703, ZNF706, ZNF746, ZNF747, ZNF750, ZNF767P, ZNF771, ZNF778, ZNF786, ZNF821, ZNF839, ZNF843, ZNHIT2, ZNRD2, ZNRF1,
ZPBP, ZSCAN10, ZSCAN2, ZSCAN20, ZSCAN25, ZSWIM7, ZZZ3
